# MSapaaaa

Organism: Caenorhabditis elegans
Source: Alliance of Genome Resources curated wild-type expression

embryonic cell

Genes expressed here (2):
- egl-18 (Putative transcription factor egl-18): (Nematoda Life Stage, in situ reporter) PMID:11532911
- elt-6 (Transcription factor elt-6): (Nematoda Life Stage, in situ reporter) PMID:11532911

Identifier: WBbt:0006540
Parent terms: is a embryonic cell
